GOBP_MULTINUCLEAR_OSTEOCLAST_DIFFERENTIATION
Homo sapiens, MSigDB 2026.2.Hs, GO biological process

multinuclear osteoclast differentiation

Exact source: GO:0072674

Members (6):
- SH3PXD2A (SH3 and PX domains 2A)
- OCSTAMP (osteoclast stimulatory transmembrane protein)
- CD81 (CD81 molecule)
- DCSTAMP (dendrocyte expressed seven transmembrane protein)
- TCTA (T cell leukemia translocation altered)
- TNFRSF11A (TNF receptor superfamily member 11a)
